# ICD10:Q960

Organism: Homo sapiens
Source: DISEASES (Jensen lab), knowledge channel; confidence from 1 to 5

Genes annotated directly (1):
- SHOX (SHOX homeobox): confidence 5, MedlinePlus
